periapical granuloma
Homo sapiens, Alliance of Genome Resources disease annotations

Chronic nonsuppurative inflammation of periapical tissue resulting from irritation following pulp disease or endodontic treatment.

Identifier: DOID:4617
Synonyms: apical granuloma; chronic nonsuppurative apical periodontitis; chronic nonsuppurative periapical periodontitis; Dental Granuloma; Dental Granulomas; Periapical Granulomas
Parent terms: is a periapical periodontitis
Evidence codes: IEP expression pattern

Associated genes (3):
- CCL7 (C-C motif chemokine ligand 7): marker, IEP PMID:20646081
- CCR2 (C-C motif chemokine receptor 2): marker, IEP PMID:16101967
- CCR3 (C-C motif chemokine receptor 3): marker, IEP PMID:11683586
